Organism: Homo sapiens
Source: Harmonizome dataset HMDB Metabolites of Enzymes
Set type: metabolite
Association: protein-metabolite associations by manual literature curation
Measurement: association by literature curation

Genes (26):
MOGAT3, PNPLA4, LIPC, PLB1, MOGAT1, PNPLA3, GPAT3, MOGAT2, DGAT2, PNLIPRP1, PNLIPRP3, CES1, P4HB, LIPE, LIPG, MGLL, PLIN4, PNLIP, PNLIPRP2, DGAT1, LIPF, LPL, PNPLA2, APOC2, CEL,
MTTP

Set: TG(16:0/14:0/16:1(9Z))[iso6]
Link: http://www.hmdb.ca/metabolites/HMDB10412
